GO term: cytosolic ribosome hibernation
Species: Sus scrofa
Database: Gene Ontology annotations
Description: A cellular process that results in the silencing of ribosomes in quiescent cells. Quiescence takes place when cells encounter unfavorable conditions and cease to grow in bacteria and yeast. It also takes place in some specialized cells in higher eukaryotes, such as eggs. Ribosomes in a hibernation state are kept silent via association with proteins with inhibitory and protective functions.
Identifier: GO:0141014
Synonyms: ribosome hibernation
Parent terms: is a negative regulation of cytoplasmic translation
Aspect: biological process
Evidence codes: IBA biological aspect of ancestor; IEA electronic annotation

Genes annotated directly (3):
- DAP (death associated protein): involved in, IBA
- DAPL1 (death associated protein like 1): involved in, IBA
- SERBP1 (SERPINE1 mRNA binding protein 1): involved in, IEA
